Gene set: Thyroid Cancer, Follicular
Species: Homo sapiens
Database: Harmonizome dataset DisGeNET Gene-Disease Associations
Link: https://www.disgenet.org/browser/0/1/0/C2931367
Set type: disease
Association: gene-disease associations curated from genetic association studies
Measurement: genetic association by data aggregation from genome-wide association and other genetic association studies

Genes (56):
RAP1A TP53 PPARG MINPP1 STC1 BRAF STK11 SST KL PA2G4 PTCH1 PIK3CB TAS2R38 CTNNB1 ST6GALNAC2 PIK3CA NOTCH1 HIF1A RAPGEF4 SCT TPCN1 IL6 PIK3CD PRKAR1A FOXO3
CD274 EVPL PIK3CG THRB RASAL1 AKT1 SCARB1 TICAM1 SRGAP1 TERT PTEN NNMT SPINT1 TG RAP1B TNFSF10 CGA RAPGEF3 TNF PDPN CCDC6 APC NRAS ANO5 PAX8
HRAS RET TSHR PROX1 SOSTDC1 F9
